Organism: Caenorhabditis elegans
Source: WormBase phenotype annotations

Genes whose perturbation gives this phenotype (2):
- inx-16 (Innexin-16): (RNAi) WBPaper00031001
- aex-2 (G-protein coupled receptor aex-2): (allele) WB:WBVar00242453

Further genes annotated to more specific terms (4):
unc-31, nlp-40, snt-2, aex-3

Phenotype: anterior body contraction variant
Any variation in the defecation motor program that involves the contraction of the anterior body wall muscles compared to control.
Identifier: WBPhenotype:0001476
Parent terms: is a defecation contraction variant
Child terms with annotated genes: anterior body contraction defecation cycle variant (5)
